# Osteichthyes

Organism: Rattus norvegicus
Source: miEAA, MirGeneDB node family precursor

microRNAs (2):
rno-mir-187, rno-mir-489
